abnormal germ layer development
Mus musculus, Mouse Genome Informatics, Mammalian Phenotype annotations of single-gene genotypes

abnormal development of the three primary germ layers of the embryo

Identifier: MP:0001674
Synonyms: abnormal triploblastic development
Parent terms: is a abnormal gastrulation
Child terms with annotated genes: abnormal ectoderm development (52); abnormal mesoderm development (72); abnormal endoderm development (49)

Genes whose perturbation gives this phenotype (27):
- Afdn (afadin, adherens junction formation factor): Afdn<tm1Mrcr>/Afdn<tm1Mrcr> PMID:10469590
- Cops3 (COP9 signalosome subunit 3): Cops3<tm1Jrl>/Cops3<tm2Jrl> PMID:12972600
- Cripto (cripto, EGF-CFC family member): Cripto<tm1Mms>/Cripto<tm1Mms> PMID:9790191
- Ctnnb1 (catenin beta 1): Ctnnb1<tm1Max>/Ctnnb1<tm1Max> PMID:8582267; Ctnnb1<tm1Wbm>/Ctnnb1<tm1Wbm> PMID:10662781; Ctnnb1<tm2Wbm>/Ctnnb1<tm2Wbm> PMID:10662781; 1 more
- Dad1 (defender against cell death 1): Dad1<tm1Wnt>/Dad1<tm1Wnt> PMID:10720432
- E4f1 (E4F transcription factor 1): E4f1<tm1Pisc>/E4f1<tm1Pisc> PMID:15226446
- Eif4g2 (eukaryotic translation initiation factor 4, gamma 2): Eif4g2<tm1Yam>/Eif4g2<tm1Yam> PMID:11032820
- Epb41l5 (erythrocyte membrane protein band 4.1 like 5): Epb41l5<tm1Sia>/Epb41l5<tm1Sia> PMID:18794329
- Fermt2 (fermitin family member 2): Fermt2<tm1Ref>/Fermt2<tm1Ref> PMID:18483218
- Gpx4 (glutathione peroxidase 4): Gpx4<tm1Prol>/Gpx4<tm1Prol> PMID:12566075; Gpx4<tm4Marc>/Gpx4<tm4Marc> PMID:25922076
- Hsp90b1 (heat shock protein 90, beta (Grp94), member 1): Hsp90b1<tm1Yarg>/Hsp90b1<tm1Yarg> PMID:17634284
- Mbtps1 (membrane-bound transcription factor peptidase, site 1): Mbtps1<Gt(PST115)Byg>/Mbtps1<Gt(PST115)Byg> PMID:11431694
- Myh9 (myosin, heavy polypeptide 9, non-muscle): Myh9<tm1Maco>/Myh9<tm1Maco> PMID:15292239
- Nr5a2 (nuclear receptor subfamily 5, group A, member 2): Nr5a2<tm1Bel>/Nr5a2<tm1Bel> PMID:15014077
- Pelo (pelota mRNA surveillance and ribosome rescue factor): Pelo<tm1Imad>/Pelo<tm1Imad> PMID:12556505
- Pisd (phosphatidylserine decarboxylase): Pisd<Gt1(Betageo)Jev>/Pisd<Gt1(Betageo)Jev> PMID:16192276
- Ppp1r8 (protein phosphatase 1, regulatory subunit 8): Ppp1r8<tm1Ave>/Ppp1r8<tm1Ave> PMID:15199142
- Pprc1 (peroxisome proliferative activated receptor, gamma, coactivator-related 1): Pprc1<tm1Gning>/Pprc1<tm1Gning> PMID:22411706
- Rab10 (RAB10, member RAS oncogene family): Rab10<tm1Tax>/Rab10<tm1Tax> PMID:25860786
- Rac1 (Rac family small GTPase 1): Rac1<tm1Jms>/Rac1<tm1Jms> PMID:10030666
- Trim59 (tripartite motif-containing 59): Trim59<tm1Ryag>/Trim59<tm1Ryag> PMID:29467473
- Tsix (X (inactive)-specific transcript, opposite strand): Tsix<tm1Enl>/? PMID:11262229
- Vps41 (VPS41 HOPS complex subunit): Vps41<tm1.1Ywd>/Vps41<tm1.1Ywd> PMID:22698281
- Vps45 (vacuolar protein sorting 45): Vps45<tm1a(EUCOMM)Hmgu>/Vps45<tm1a(EUCOMM)Hmgu> PMID:33512427
- Wls (wntless WNT ligand secretion mediator): Wls<Gt(RRJ545)Byg>/Wls<Gt(RRJ545)Byg> PMID:19841259
- Wnt3 (WNT family member 3): Wnt3<tm1Brd>/Wnt3<tm1Brd> PMID:10431240
- Zfp568 (zinc finger protein 568): Zfp568<chato>/Zfp568<chato> PMID:18701545

Further genes annotated to more specific terms (110):
Uhrf1, Gata6, Tlx2, Dact1, Foxa2, Wnt3a, Wasl, Axin1, Rnf2, Strip1, Fn1, Aph1a, Sox17, Ift172, Drap1, Grb2, Kat2a, Foxh1, Serpinb5, Cubn, Tbx6, Nsd1, Sall4, Pitx2, Fgf8,
Trim28, Hand1, Otx2, Hira, Sox2, Tfap2c, Gdf3, Flrt3, Chrd, Mesp1, Apc, Supt20, Hsbp1, Prkci, Wc, Smad1, Zic3, Dsp, Ptpn11, Dhx9, Ecsit, Ugdh, Zbtb17, Smad4, Huwe1,
Rangap1, Tal1, Atad3a, Crb2, Hnrnpu, Shmu, Fgfr2, Trim33, Amn, Cstf2, Slc31a1, Mesp2, Zic2, Metrn, Cul1, Usp39, Elf5, Spint2, Fars2, Xrcc1, Exoc4, Lefty2, Trp63, Bmp4, Vcl,
Ptk2, Bptf, Nodal, Tln1, Chd1, Smad5, Chd8, Acvr1, Max, Pofut2, Snai1, Htt, Ugcg, Gt(ROSA)26Sor, Daxx, Hnf1b, Hnf4a, Ptbp1, Vps26a, Fgfr1, Dpy30, T, Poglut1, Col2a1, Palb2,
Ubiad1, Pdpk1, Fntb, Nckap1, Tpt1, Kif3a, Flcn, Bld, Rdh10, Mtch2
